Murid betaherpesvirus 8: curated Gene Ontology annotations
Source: UniProt-GOA
Evidence codes: EXP inferred from experiment

extracellular region (cellular component, GO:0005576)
- vXCL1 (Viral Lymphotactin): located in, EXP PMID:24155383
